Relations of Homo sapiens CTLA4 in MSigDB transcription factor motif sets, through Pathway Commons

CTLA4 has its expression controlled by BPTF; FOXO3; FOXO4; GFI1; LEF1; PITX2; SRY; TAL1; TCF4; VDR.